# Regulation of Response to Wounding (GO:1903034)

Organism: Homo sapiens
Source: Enrichr library GO Biological Process 2026
Set type: genes annotated to a Gene Ontology biological process
Resource: http://www.geneontology.org/

Genes (9):
ALOX5, CADM4, CRK, IL10, PLAU, SRSF6, STK24, TNFRSF12A, VIL1
